Organism: Homo sapiens
Source: ChEA3 tissue library, pancreas
Content: genes co-expressed with the factor in samples of this tissue

Co-expressed genes (300):
SP140L, TRIM38, TRIM22, SP110, ZC3H13, BOD1L1, DYNC2I1, SCAF11, HSH2D, MLKL, IFI16, RBM41, IGSF6, BTN3A2, LGALS9, TAOK3, ARID4A, RSF1, BDP1, ROCK1, ZFP91-CNTF, PRAM1, SLTM, SNX29P2, AKAP13,
CNTRL, XAF1, LRRFIP1, IRF1, CEP135, MX2, CASP8, NSRP1, GCC2, ARID4B, POU2F2, PARP14, ERICH1, ERCC5, FGD2, PTPN7, C5AR1, SAMD9L, PTPN18, ATRX, TRAF5, ENTPD1, CCDC191, NBPF14, NOSTRIN,
MIS18BP1, SYNE2, HLA-F, NLRC5, NEMF, UPF2, AC009950.1, LAT, GOLGB1, ZRSR2, CCDC146, MYO1F, PTPN6, APOL3, NBPF19, ITSN2, BPTF, OFD1, GBP4, RESF1, IRF9, IKZF3, SLFN12L, CDC37, PSD4,
INPP5D, FES, NBPF10, HLA-DMA, PSTPIP1, CLEC2D, PHF14, TCHP, ZBP1, GABPB2, TNRC6C, CCDC9, ANKRD36B, BAZ1A, AKAP9, TLCD2, CYTH4, ZBTB7A, DTX1, ARHGAP30, CWF19L2, RRN3P3, CCDC66, JAK3, TRPM4,
MOB3A, BAZ2B, AC092933.4, ZNFX1, CYTH1, SCIMP, MAP4K1, LAIR1, CEP290, NLRC3, NCOR1, BLNK, PRKD2, BCLAF3, SHFL, PSMB9, LILRB3, RPL7L1P12, DEF6, PTK2B, SPN, GMIP, TMEM106A, ANKMY1, IRF5,
ARHGAP45, P2RX7, RP11-616K22.1, PTPRE, MAST3, NOD1, FMNL1, AC009961.5, CFP, ARHGAP26, CARD8, HLA-DPA1, LST1, CASP8AP2, ANKDD1A, CYP3A5, MPHOSPH8, CCDC88B, DENND3, CIITA, ANKRD11, SPDYE10, VPS9D1, AC005086.3, FNBP4,
TRIM56, UBA7, IRF7, AC005086.2, HLA-DPB1, EXOC3L2, RNF213, ZNF276, IFI44L, CSF3R, TCF25, CFLAR, LILRB1, DGKA, NUB1, RBM25, ZFC3H1, ARHGEF1, USP4, TMC5, ITGAM, C3orf62, MFNG, AKNA, NCKAP1L,
RABEP2, ARHGAP9, RP11-231C14.4, AC093826.1, PHF20L1, ANKRD12, CLEC7A, KBTBD12, PARVG, ZNF236, AL691477.1, CCDC57, CTB-159G17.3, GSDMD, ANKRD26, LY9, ANKRD13D, CABP4, SYK, VAV1, KCNK6, SPACA4, DHX58, DNASE1, RAB4B,
RNPC3, ANKRD36, RDH13, FAM193A, LIME1, TSHZ2, BTN3A3, ANKS3, GBP1, RIPK3, CDK11B, SLAMF6, NRDE2, NPIPB5, FKBP15, MYO9B, CDK11A, CFAP44, ADAMTSL3, SPI1, NKTR, SLC25A37, GFUS, KLF2, SFSWAP,
EGFL8, FGD3, TAF3, PROSER3, PARP12, TRIP11, NFIA, STAT5A, SLC26A8, LSP1, CTD-2583A14.11, YPEL3, PRRC2C, PLEKHM1P1, SULT1A3, APOBR, MEFV, SHE, MYO1G, CTB-159G17.4, ARAP3, SDHAP1, SYT15, FCRL5, RP11-749H20.3,
FLT3LG, ITGAX, OGFR, KRI1, CCDC144BP, PERM1, PRPF38B, GRK2, CD84, TRANK1, HLA-DRA, WAS, GSDMB, SACK1E, AC007326.1, CLNK, STXBP2, UPF3A, AGAP5, BTN3A1, PTPRC, LUC7L3, PALM3, RIF1, MKNK1,
RASAL3, MINDY2, SLC27A1, PHF11, GOLGA4, FUT6, ZNF707, PLEKHN1, CHD1, CD163, CORO1A, PCED1B, FUT2, PHYKPL, ITGAL, TMC4, ATAD5, ARHGAP15, SH3BP2, PNN, SLFN5, MAB21L3, MEI1, MLPH, PHACTR1

Transcription factor: SP100 (SP100 nuclear body protein)
